interleukin-23 complex
Sus scrofa, Gene Ontology annotations

A protein complex that is composed of an interleukin-23 alpha (p19, product of the IL23A gene) and an interleukin-12 beta (p40, product of the IL12B gene) subunit and is secreted into the extracellular space.

Identifier: GO:0070743
Synonyms: IL-23 complex
Parent terms: is a extracellular protein-containing complex
Aspect: cellular component
Evidence codes: IBA biological aspect of ancestor; IEA electronic annotation

Genes annotated directly (2):
- IL12B (interleukin 12B): part of, IEA
- IL23A (interleukin 23 subunit alpha): part of, IBA; IEA
